Organism: Gallus gallus
Source: Gene Ontology annotations
Aspect: molecular function
Evidence codes: IBA biological aspect of ancestor; IEA electronic annotation

Genes annotated directly (1):
- GSTO2 (glutathione S-transferase omega 2): enables, IEA; IBA

GO term: glutathione dehydrogenase (ascorbate) activity
Catalysis of the reaction: dehydroascorbate + 2 glutathione = L-ascorbate + glutathione disulfide.
Identifier: GO:0045174
Synonyms: dehydroascorbate reductase activity
Parent terms: is a glutathione disulfide oxidoreductase activity; is a antioxidant activity; is a oxidoreductase activity, acting on a sulfur group of donors, quinone or similar compound as acceptor
